Gene set: adcy3
Species: Homo sapiens
Database: Harmonizome dataset GeneRIF Biological Term Annotations
Description: adenylate cyclase 3. This gene encodes adenylyl cyclase 3 which is a membrane-associated enzyme and catalyzes the formation of the secondary messenger cyclic adenosine monophosphate (cAMP). This protein appears to be widely expressed in various human tissues and may be involved in a number of physiological and pathophysiological metabolic processes. [provided by RefSeq, Jul 2008] (NCBI Entrez Gene Database, 109)
Set type: biological term
Association: gene-biological term associations from literature-supported statements describing functions of genes
Measurement: association by literature curation

Genes (2):
ADCY3, ADCY6
